Gene set: TRPM7
Organism: Homo sapiens
Source: Harmonizome dataset KEA Substrates of Kinases
Set type: kinase
Association: substrate-kinase associations from low-throughput or high-throughput phosphoproteomics data
Measurement: association by data aggregation
transient receptor potential cation channel, subfamily M, member 7. The protein encoded by this gene is both an ion channel and a serine/threonine protein kinase. The kinase activity is essential for the ion channel function, which serves to increase intracellular calcium levels and to help regulate magnesium ion homeostasis. Defects in this gene are a cause of amyotrophic lateral sclerosis-parkinsonism/dementia complex of Guam. Alternative splicing of this gene results in multiple transcript variants. [provided by RefSeq, Jul 2014] (NCBI Entrez Gene Database, 54822)
Link: http://www.ncbi.nlm.nih.gov/gene/54822

Genes (5):
ANXA1, EEF2K, MYH9, TMOD1, TRPM7
